Nucleus of the brachium of the inferior colliculus
Mus musculus (genes given as human orthologs), Harmonizome dataset Allen Brain Atlas Adult Mouse Brain Tissue Gene Expression Profiles

Set type: tissue
Association: gene-tissue associations by differential expression of gene across tissues
Measurement: gene expression by in situ hybridization

High expression (817):
WDR38, VPS18, SLC25A45, UNC45B, TSPOAP1, GRP, NID1, MICALL2, EIF3L, NOTCH3, SMIM1, SELENBP1, SLC13A3, DMRT1, ATP2C1, CYTL1, SYPL2, IL10, SLC30A1, SLC15A1, GBP6, GJB6, PABPC4L, HEPHL1, NFKBIL1,
LRRC19, BARX1, ARR3, NR2E3, PHEX, ELL3, SERPINB13, MAD2L1, LRIG3, NLRP4, CDH19, ZC3H7B, CTSF, MYL9, NFYC, SLC38A11, ABCC8, KIF15, MBTD1, ZNF580, HAS1, TACC3, BCHE, PQBP1, COPS7B,
GRXCR1, SYAP1, GPR146, C15orf40, WDR44, OR4D5, NXNL2, FIGNL1, TTC21B, RIPK1, SEMA3F, C5orf46, MRI1, CKMT2, DPY19L4, CHSY1, HVCN1, TRIM68, IL12RB2, MFNG, REEP3, SLC22A25, CEL, NT5C2, TGIF2,
RAB33B, DBNDD2, ZNF691, TMEM61, BTC, TRPA1, ABCA6, PDE3B, TCF19, SLC6A13, CCDC182, PRMT7, IGF2, TMEM120A, MYLIP, KIRREL1, SPMIP5, FBN1, FAM110C, GATA3, ADCY10, TRMT10B, SLC6A20, TSC22D2, CFAP20DC,
PROS1, ACKR5, RSL24D1, GAL3ST4, DIAPH3, STK33, GPR141, HDAC10, SLC22A8, TMEM82, NYX, SLC2A8, LGALS4, TEDDM1, AXDND1, VSTM4, FAM180A, EIF5A, PTPRE, RPP40, SOCS4, SUSD5, TXK, TMEM240, INKA1,
NIM1K, NOP58, CST8, COLEC12, ITGB7, UGT1A1, SEPTIN12, TRMT44, SMOC1, ZNF35, SCAF11, TOMM40L, TMEM171, PKIA, SPARC, HP, PHAF1, SERPIND1, ADAMTSL1, KNL1, OTOP3, DPY19L2, NIFK, NALCN, CIP2A,
CXCL12, COL1A2, LRRC39, EFNA2, SCYL3, CTRC, COL4A6, THOC1, NTAN1, GLI2, ITM2A, OR8H1, ZBTB6, PPP2R5D, RBPJL, DNLZ, PTH2R, IGHMBP2, SLC30A8, FOXC1, CCR2, TRIML1, OR1M1, TKTL2, GNAT1,
PDE4DIP, STX19, HAUS3, SUPT5H, GPR15, OLFML3, BMP2, NUP88, FPR2, NOP2, SLC22A13, ST3GAL6, ATP2C2, IRF7, CCR8, GCAT, SACK1F, RNASE9, MEF2A, REEP2, FYCO1, PPIF, NT5C3B, IL18R1, POU3F2,
ZPLD1, LPO, SAMM50, PP2D1, SNTG2, EDN1, VWF, SLC27A3, C1QC, VTN, NT5E, LTBP4, CCL20, FGF21, MPPED2, PTGER4, OVCA2, GOLPH3L, TIFAB, GGN, LAT, LILRA5, PGM5, ANGPTL2, BLOC1S4,
CLP1, ICOS, OR52I2, ECI1, RUMY1, ILDR1, MLLT6, OR51A7, DDX6, HEPH, NIBAN2, ARSI, IL1R1, MUSTN1, SNX4, SAP18, TSPO2, STYK1, ZFP41, YBEY, FCGRT, PALLD, GCM1, PRRG4, CENATAC,
P2RX7, GPR119, RRP9, COL1A1, GRN, TCHHL1, NQO2, FAM47A, AMDHD1, WIPF1, RFT1, DDX4, MCOLN2, CFAP74, UBALD2, SPON1, CPED1, GMDS, NRL, CCDC159, SPICE1, TAAR2, SCX, PIAS2, FBLN1,
RNF135, CAPRIN2, PDXP, GFOD2, USP36, SLC16A12, TNNI2, UPK1A, NSF, NUP85, DNAH8, MRC1, PLCZ1, ARPC5L, ADGRF4, CHST11, HIGD1C, BTBD6, HORMAD1, KCNK6, UGT3A1, STOML3, NR1I3, SYTL3, SLC43A1,
ZNF583, DSG4, CFAP90, FLI1, ARHGAP30, WNT9A, CAMSAP1, MET, IAPP, ZNF711, UPP1, MYL2, TMEM181, ANTXR1, NMI, TMEM41A, FOXR2, RASL12, HIPK4, GIGYF2, SLC25A53, DUOXA2, RAD9B, IL33R, OR4Q3,
MRPL44, PRF1, FBXW5, PRDM6, CCDC110, LIMA1, TUBA1B, SERPINB12, FBLN5, ADGRL3, CHAT, EGFL7, SLC10A6, SEPTIN10, LEPR, TMC7, KIRREL3, CD14, MAGEE2, MFAP5, ZNF567, SLC23A2, BST1, BCAS1, SMC4,
RASL10A, CP, RAD51D, PARP3, VSIG8, JMJD6, DNAJC19, CENPU, MNS1, ETV2, PIGH, MUC5B, HPGD, NID2, LRP4, FCRL1, BCL2L15, AIFM1, NIPAL1, MYOC, TRMT13, SLC25A20, CHST14, C12orf57, PCSK4,
MYF6, PSMB5, USP4, APOA2, DCAF6, RNF215, SERP1, FUCA1, CCN5, FCMR, SP6, DKK1, SPINT4, CNOT3, HLA-DQA1, GLI3, CYSLTR2, NR1H3, AIRIM, RNF141, NAT8, RASSF7, CBLN2, KRT8, ZMAT1,
RNASEH2B, SDHAF3, ASF1A, ERAS, MNT, UNC13C, CAVIN4, ALOX5AP, SCARF2, CNOT6, RHOH, BAIAP2L1, TNFRSF1A, CBY1, ATF7IP2, FNDC3B, ARHGAP6, BTBD7, CSHL1, LOC102723899, C1orf56, AKAP3, UGT1A4, ZBTB12, CREB5,
TNFRSF18, NANS, AP3D1, EGFL8, PRELID2, SRGAP1, CEP250, SDR9C7, VSIG2, SLC22A12, TOX, TRRAP, WNT3A, JHY, GJB2, EFEMP1, ATR, RPS27L, PKIB, HES3, CFH, SIX1, SLC7A11, SGK2, CUL1,
FOXD1, ZFHX3, EEPD1, DEUP1, OR51D1, LOC100129520, C2CD3, IRGM, TNS3, SERPINB4, ADAM2, APOC4, LCN12, SLC29A1, AADAC, ASXL3, KCNK7, MYCL, ZNF420, C15orf61, KLF2, EFCAB7, KRTCAP3, ACOT8, CCDC117,
NXT2, IL10RA, CALCRL, VAX2, PARP12, KIF4A, HSF2BP, LRRIQ3, SERPINH1, RPE, GALR3, PLEKHF1, DRAXIN, ZNF367, POP7, RASIP1, SLAIN2, CFAP119, ARK2N, TMEM174, ADAM12, ZNF605, MDK, C5AR2, HP1BP3,
OR4M1, DTNA, NR6A1, CNBD2, PIGN, C6orf118, CLIC1, MARVELD2, ZNF354C, KLHL30, ECM2, WIPI1, ZNF778, GYS2, SASH3, MYO3B, SBK3, MTG2, CD36, SH3TC2, SPATA46, PDGFB, ZSWIM1, EYA2, OR2T1,
BMAL2, TMPRSS11D, GASK1B, NR1H4, TSHZ1, SLC16A13, NUDT12, RUNX1T1, WDR11, TLX3, DMRT3, TGFB1, PGF, PARD6A, ABCA1, CCL19, FOXH1, FGFBP3, PCDHGA4, ZP3, INTS4, PPP1R21, ACTRT3, KRT79, IL24,
UACA, HS2ST1, LLGL2, UBAC1, LY86, AQP8, RECQL, FAT4, DDR2, TBATA, MRGPRF, CTSC, DUS2, ZNF692, PPP1R14D, MITD1, SAMD4A, ENG, C1orf185, SDHAF2, KLC3, PRSS58, BLM, ST3GAL1, RASAL3,
FCER2, MAD2L1BP, VCAM1, ZMIZ1, ARHGDIB, FRMD6, PHGDH, OSMR, PFN4, GNA12, SYP, ANKRD40, PRKAG3, LARS1, SLC2A1, COP1, ZDHHC16, LRCOL1, ARRDC3, ACSM5, SEPTIN14, IKZF4, CCN1, PPIA, ADCY7,
GK5, CDC40, KPLCE, NSD2, MMP10, TKFC, MMS22L, PDCD2L, CAPG, GRAMD2B, FAP, THBS2, KCNMB2, SEC14L3, SMTN, WDSUB1, LY6G6D, TMEM140, ZSWIM4, ZNF627, TMEM217, ANKRD23, CES3, PCDHGC4, MEX3A,
MYD88, RSPO1, UBE2L6, CNOT10, KLRB1, CDCA5, CYSRT1, FZD2, NADK2, GOLT1A, LYZ, CLVS2, IL17RD, SUCLG2, ACTL9, COPG1, ZNF496, SLC24A1, MPG, SERPINB7, S100A5, PRXL2C, SLC35G1, SLC4A1, CD300A,
RHPN1, RPL24, AREL1, NEURL3, ARHGEF39, GAMT, ITGB2, NUDT17, MOCS3, CYB561A3, GSTM4, POLR2J, G3BP2, CLEC4G, DNAJC18, AP1G2, ABCA9, OR51F2, CDK2AP2, GATA4, MCUB, RNF216, ZNF334, FBXO43, TNNT1,
PASK, NME4, PEAR1, ADGRF5, C7, RAPGEF3, PIGM, ZFP36, COL9A2, POLR3GL, S100A1, KRT27, HK2, PARP14, NUP160, C1QA, ING4, C1orf52, GIP, CPXM2, CYP2J2, TESPA1, ADGRE1, CAVIN1, CES4A,
ADAMTS7, SI, THRAP3, KRTDAP, PLAT, LCN6, RBM18, ORMDL1, SLC71A2, AXL, TIRAP, RPAP2, VCL, LOXL4, ARSK, DCAKD, INPP5B, ZC4H2, UCHL1, NEK2, BTNL2, RALGDS, GTF2F1, ELK4, ERCC6L2,
LYSET, TMEM150B, KIF16B, ANKIB1, LRG1, JDP2, CTR9, BMP5, FSAF1, GON4L, ATM, CD200R1, KCNC2, MOS, TATDN2, CILK1, NOD2, PCDHGB3, ABCA8, PIWIL4, GALNT5, FCGR2A, ZFYVE19, PTPRT, TEX47,
RAP1GAP, SBF1, DENND2B, MMP28, DENND6A, STMND1, SLC9A4, NEUROD6, KATNA1, CTSW, UCP3, COMMD5, ZNF750, HPSE, CDK5R1, TLCD4, SEMA3D, LPCAT3, ARMH3, TUSC1, IKZF5, AGFG1, P2RY12, PHF7, IL38,
GDPD1, SLC8B1, ASPDH, PAX5, CNTN6, SF3B2, ZFYVE26, TIFA, OTUD6A, CIITA, COX10, CCND3, UTP15, NRARP, TNF, TBX19, SLC2A4, AK3, SMC2, EIF2B1, YAE1, BPTF, ADGRA2, WDR73, NXPH4,
MPV17L2, SPATS2L, GPR33, CDH5, NCF4, MS4A8, PNN, PRDM11, MMP2, HNRNPM, GPX8, KCNU1, OPN1SW, ICAM2, FAM89A, HINFP, PDGFRB

Low expression (761):
SMYD1, TLX2, SMIM5, YARS2, ETFDH, ASB9, PARP4, HOXB13, TPP2, GIMAP4, ACTBL2, IRF8, RB1CC1, TMEM185A, ARID3A, C1orf74, HIVEP3, BIRC5, GHRH, ZNF628, MIER3, BBS5, TSPAN15, ZC3H8, PIGF,
BMPR1B, OR4N5, PCYT1B, SRL, TMEM273, ATAD2B, B3GAT3, PRRX1, CAPN3, XIRP2, TRARG1, LSG1, MSH4, TIGD4, MTO1, PYCR2, KRT14, DNAH6, CRYBG2, ARMCX5, FASTKD2, SIRT4, LSM3, VEPH1, TMED3,
TOP2B, METTL23, DRAM1, ITPKC, CABLES1, PYY, RAMAC, HSD3B2, BABAM2, C2orf42, TM2D1, GATAD1, BRAP, SPRY4, KDM4D, TCP11L1, MPHOSPH9, HOXA2, TMEM204, GSTCD, MGARP, LRRC73, PRMT3, FFAR2, NDUFA7,
FHAD1, ME2, SLC10A1, PRSS50, CLN6, SFTPA1, SNRPD3, EPM2A, SPECC1L, ZNF260, NHEJ1, USO1, ONECUT2, CELA2A, PDCD6, KRT17, WNT7A, CHRNB1, CEP295NL, GPR180, MATCAP1, PCDHB5, DNAJB7, DUSP9, XPNPEP2,
GUCY1B1, RIOX2, ENTPD5, YES1, NRG4, NR0B2, PRAP1, STAMBPL1, TIGD3, CRX, ZNF579, GTSE1, RNF186, LRRC71, LY6G6C, TONSL, HMGXB3, LMF1, NDUFAF1, PIGK, ATOH8, RETREG1, AP1AR, STAG2, MYCT1,
ACP1, ACTL6A, IDUA, CPNE3, CEP89, EBPL, MSH2, FOLR2, BEAN1, MGAM, TMC4, DPH7, P2RY14, PSMD13, SLC35F4, ANKRD61, RALA, DDX47, PPP1R2, GINS1, CCDC180, CFTR, INHBE, FCF1, HAT1,
TMEM121, HM13, MRPL9, TADA2B, FSD2, ODAD3, INHBA, CFAP69, EPPIN, DAND5, MIEN1, SRD5A3, ANKS6, LIMD1, ING3, C10orf90, CYB561D2, EIF2A, CASC3, UBE2Q2, PHYKPL, PPID, TCFL5, TTC9C, IGSF5,
XKR5, GPR6, MOSPD2, DEPDC7, MOB3A, RIDA, FABP1, ERICH3, LSM10, CFAP58, CD72, RIPK3, LMLN, PRDM4, PXYLP1, CHAF1B, FAM117A, PHB1, FANK1, DND1, RIIAD1, CSPP1, CCDC185, RALB, SAXO4,
CXorf65, NT5DC1, GALNT7, PURG, HIBCH, PRSS27, ATG16L1, DACH2, SNX13, AMTN, KIF26A, CCDC122, ZNF208, TUBGCP6, PROK2, POPDC2, NPB, CYTH1, GPRIN2, METTL5, SLC7A5, RNF19B, HACD1, FAM170A, DRC2,
ZNF879, STX3, ZBTB41, TNPO1, PSMG2, CETN3, F7, DRC7, TEFM, PTRH2, DLGAP5, AKNAD1, LRRC14, DVL3, BPI, ITGB1BP1, OR1S1, PPCDC, GC, CC2D1B, SMIM8, MRPL21, BACH2, SEPTIN3, MMP7,
SNRPB2, DPP8, RNF38, UBE3C, HOXB1, ANKS3, OR7C1, HOXB3, UBE2U, USP53, ZAN, PEX7, CCDC191, LRRC8D, PIERCE1, LEMD3, PRSS21, TNFRSF10A, MORN1, PSEN2, DTWD2, FAM53C, C22orf23, PAK5, QTGAL,
OR52D1, PCIF1, SRR, IL36A, TYW3, HS3ST2, KATNBL1, FOXS1, TMTC3, APOM, MALL, KNSTRN, LIN28B, THADA, CMPK1, SRPK3, FRMPD4, PIP5K1B, H1-3, TRMT11, FAM184A, NMUR1, TEX35, CNGA2, DCAF10,
SLC31A1, FTMT, PRKAR2A, ENY2, KRT71, SPRR1A, ZNF799, TEKT4, WNT8A, CALR3, MRPS2, GSTM2, OSTM1, PRSS35, IDH1, FOSB, ACBD4, SLC68A1, BCKDK, AAAS, IFT140, HPCAL1, UTP14A, RYR3, OTULINL,
THUMPD2, TAS2R16, ALPK2, FNDC5, RANBP6, ADAT2, KNOP1, RPP14, KRTCAP2, LPCAT1, ATG12, TMC3, NANOS2, FDXR, TBC1D19, TEX261, ACER1, TPGS1, LRRC63, NRBP1, ART4, PGR, PPP2R2B, ZCWPW2, RBBP9,
MFSD12, STX11, NMT2, LDLRAD4, TRIM39, DIAPH1, ALG6, CALML5, ZNF592, RABGAP1L, ATPSCKMT, MRPL37, PDE7A, GPR62, ITFG2, NME2, KLHDC1, FKBP11, ROPN1L, UTP25, APOBR, MAP9, TACR2, DNM2, CKAP2L,
FAM81B, SELP, MYBL2, FPGS, IFT27, MRPS23, NPC1L1, SLC25A36, AJUBA, MORN5, ANAPC13, LIPH, INTS12, PCNP, STAB2, SMIM7, ADAMTS6, CHST10, WLS, FIBP, BIN3, PRPF18, PANX1, VPS29, TM7SF2,
DEGS1, MACROD2, GNS, DDX11, AARSD1, EXOC5, SDF2L1, MAMSTR, SLF1, LOC100130301, CDH15, PON3, REV3L, IDH3A, UCK1, RAD18, ATG7, GPR61, TIMM13, FOXJ3, POT1, ABCD2, ZFC3H1, TOR2A, PAK1IP1,
APMAP, MAOB, FOXN4, METTL9, DHRS9, PCLAF, MTRFR, C20orf96, SLC5A1, SPMIP10, UBQLN2, VPS4B, GOLGB1, SPRTN, SMAD6, NMRAL1, FABP3, FAM181B, PCK1, ASB14, MRPS18B, APBB1, PLA2G6, DNAJB14, FAM135A,
HSD11B1, NRM, FGGY, DENND10, BARX2, BIRC3, TTLL11, FAM228A, CEP126, KIAA1217, GPC2, TMEM255B, IPO5, TMCO6, MED23, COX6B1, BBS7, TAS2R41, PGAP3, FILIP1, CCDC97, EFHC2, BTAF1, PER3, UBXN11,
RPS17, ACVR1, BCL2L13, LENEP, PRDX2, ZFAND2A, NDUFC2, RPL35, USP5, ZNF385B, CS, CRYBA2, SERPINA5, SLAMF1, BDP1, DNMT3A, PCF11, CD3E, MRPS11, NSUN6, DYNLT4, DDX18, HYPK, NTN3, XKR6,
E4F1, PATL1, CEP55, TRPM5, ALX4, SH3PXD2A, CEP20, RPS6KA6, ADM, RAB8A, MBD3, CPXM1, CLEC4A, SCMH1, HMBS, CYP24A1, RBPJ, CPNE2, EEF1E1, TEX22, TMEM80, ZBTB40, GGCX, CCL3L3, RPUSD4,
C1orf159, ELAVL1, PKNOX1, MACO1, MARS2, PFKFB3, SNX25, IFT74, TBC1D10C, MINAR1, FBXO44, PLSCR4, MEGF8, IARS2, RALGPS1, RGS20, TLR5, CATSPER1, UQCR10, ARHGAP15, TTC27, E2F3, SLC22A23, SLC38A7, MORC2,
ZNF560, ADAMTS10, PPP2R3C, SNX8, ZNF146, MTIF3, APOO, PKD2L2, CAPSL, MIA3, CSN2, SDHB, RAB39B, CDC14A, PATL2, RRP12, DLG5, CHAC1, CNTD1, MCM3AP, VDAC1, CXCL16, ALOX5, ODF2L, HSD17B10,
ABCA4, RNF166, CTDP1, CCDC32, CCR6, SMIM23, H2AC15, UBE2D2, LIPN, HYKK, MR1, COG5, RSBN1L, SYNC, TXNRD3, DDX21, TAF1D, DNAJB4, LACTB, STXBP3, MRPL12, SENP5, SMU1, SPDEF, PLEKHG4,
E2F6, ZNF408, AADACL4, SYCE1, MIF, HNRNPUL2, PTH1R, CRIPT, ASH1L, EBNA1BP2, CHRNA2, CDK15, PTCRA, ADGRF1, EFHD2, UNC119B, SLC35B1, SMARCA4, DIP2C, TOMM22, DCUN1D1, VMA22, PSMA5, METAP1, DCUN1D4,
OXTR, TBC1D23, SNAPC5, IL5, PLEKHM1, ONECUT1, ASIC5, CHSY3, BOC, SLC7A13, IRGC, SOSTDC1, DNAJB9, MAGEB16, ATG2A, H1-2, AANAT, PHF8, PDE6H, PILRB, LRRC27, BPNT2, GALC, CDC5L, ACADM,
ENSA, RAB7A, DNAJC3, UFD1, AKR1B1, VHL, MDGA1, RALGPS2, PPP2CA, CDR2L, AGTRAP, KCNQ5, ADGRG3, SLC7A10, GNAI3, COLEC10, TNFRSF14, TYW5, TAPT1, CIDEB, PLEKHF2, DERL3, TMEM209, CSGALNACT2, PCBD2,
REG3A, LRRC30, KIFC3, RPS27A, DGUOK, BET1, FBXL18, COPS7A, S100A13, ANKRD45, POLR2A, RBKS, BRCA2, WNT7B, MIER2, RASA2, RXYLT1, SUSD3, NME5, EMC7, CYP2C18, IFT81, MSL2, ACP6, SLC4A10,
PNPLA5, ELAC2, STK11IP, TMEM65, DMBX1, LZTS1, SIAH2, RAB3B, GYG1, POLR3D, MRPS25, EIF2S1, BBS1, FREM1, C11orf58, NMRK1, NR2C2AP, FCN1, EME1, GALNT2, GALNT4, SLC30A5, PHOX2A, XCL1, SRBD1,
LYRM9, DNAJA4, CD274, NOPCHAP1, TRMT9B, ZNF444, SIT1, BCLAF3, CEPT1, SREBF2, QTRT1, CBFB, BICDL1, SLC35F6, CLYBL, CFAP157, LMCD1, CCDC9B, OSM, C9orf85, DENND4A, THOC5, NUCB2, XXYLT1, SLC22A16,
NUP54, STX12, MAOA, GOLGA5, LGR5, HTT, EXOC7, AGBL4, WASF3, ZNF395, ENTPD2
